Organism: Homo sapiens
Source: GenCC gene-disease validity submissions

Genes (1):
- COQ8A (coenzyme Q8A): supportive (autosomal recessive, Orphanet) PMID:20301317; definitive (autosomal recessive, G2P)

Disease: autosomal recessive ataxia due to ubiquinone deficiency
Identifier: MONDO:0012784
